# MP_SHORTENED_HEAD

Organism: Mus musculus
Source: MSigDB 2026.2.Mm, Mammalian Phenotype Ontology

reduced anterior-posterior length of the head

Members (30):
Tbx15 Kat6b Axin1 Cyp51 Tcof1 Chuk Tgds Braf Hmga2 Maf Ednra Arnt Col11a1 Psip1 Slc10a7 Sox9 Ptch1 Alx1 Nipbl Gsx1 Cacna1s Bpnt2 Src Msx1 Bdnf
Col2a1 Nek1 Axin2 Fgfr2 Gusb

Exact source: MP:0000435
